Gene set: Holoprosencephaly
Organism: Homo sapiens
Source: Enrichr library DisGeNET
Set type: genes associated with a disease
Resource: https://www.disgenet.org

Genes (55):
- TGIF2 (TGFB induced factor homeobox 2)
- GSK3B (glycogen synthase kinase 3 beta)
- GLI2 (GLI family zinc finger 2)
- SIX3 (SIX homeobox 3)
- MATN4 (matrilin 4)
- CHRD (chordin)
- OSCP1 (organic solute carrier partner 1)
- LSS (lanosterol synthase)
- WIF1 (Wnt inhibitory factor 1)
- GAS1 (growth arrest specific 1)
- DHCR7 (7-dehydrocholesterol reductase)
- FOXG1 (forkhead box G1)
- TWSG1 (twisted gastrulation BMP signaling modulator 1)
- FGF8 (fibroblast growth factor 8)
- DLL1 (delta like canonical Notch ligand 1)
- SOD1 (superoxide dismutase 1)
- HPE8 (holoprosencephaly 8)
- UCN2 (urocortin 2)
- OXT (oxytocin/neurophysin I prepropeptide)
- NOG (noggin)
- SHH (sonic hedgehog signaling molecule)
- SMAD2 (SMAD family member 2)
- PLTP (phospholipid transfer protein)
- NODAL (nodal growth differentiation factor)
- CRIPTO (cripto, EGF-CFC family member)
- GCM2 (GCM transcription factor 2)
- ZIC2 (Zic family zinc finger 2)
- CILK1 (ciliogenesis associated kinase 1)
- FGFR1 (fibroblast growth factor receptor 1)
- IL10 (interleukin 10)
- OTX2 (orthodenticle homeobox 2)
- BOC (BOC cell adhesion associated, oncogene regulated)
- PTCH1 (patched 1)
- TGIF1 (TGFB induced factor homeobox 1)
- SIM2 (SIM bHLH transcription factor 2)
- ZIC5 (Zic family zinc finger 5)
- GLI3 (GLI family zinc finger 3)
- MOGS (mannosyl-oligosaccharide glucosidase)
- FBXW11 (F-box and WD repeat domain containing 11)
- PRRX1 (paired related homeobox 1)
- SUFU (SUFU negative regulator of hedgehog signaling)
- HTC2 (hypertrichosis 2 (generalized, congenital))
- HPE1 (holoprosencephaly 1, alobar)
- DISP1 (dispatched RND transporter family member 1)
- NR4A3 (nuclear receptor subfamily 4 group A member 3)
- EYA4 (EYA transcriptional coactivator and phosphatase 4)
- FOXA2 (forkhead box A2)
- FOXH1 (forkhead box H1)
- KATNB1 (katanin regulatory subunit B1)
- MNX1 (motor neuron and pancreas homeobox 1)
- STIL (STIL centriolar assembly protein)
- CDON (cell adhesion associated, oncogene regulated)
- LRP2 (LDL receptor related protein 2)
- POMC (proopiomelanocortin)
- ZIC1 (Zic family zinc finger 1)
